2-TERT-BUTYL-9-FLUORO-1,6-DIHYDROBENZO[H]IMIDAZO[4,5-F]ISOQUINOLIN-7-ONE
Homo sapiens, DGIdb

Targets (6):
- CRLF2 (cytokine receptor like factor 2): CIViC
- JAK2 (Janus kinase 2): inhibitor; GuideToPharmacology
- JAK1 (Janus kinase 1): JAX-CKB
- TYK2 (tyrosine kinase 2): inhibitor; GuideToPharmacology
- CSF3R (colony stimulating factor 3 receptor): JAX-CKB
- JAK3 (Janus kinase 3): inhibitor; GuideToPharmacology
